mammary Paget's disease
Drosophila melanogaster, Alliance of Genome Resources disease annotations

A breast adenocarcinoma that has material basis in epidermal Paget cells, which are malignant glandular epithelial cells with abundant and clear cytoplasm, usually containing mucin, and pleomorphic and hyperchromatic nucleus.

Identifier: DOID:3443
Synonyms: mammary Paget disease; Paget's disease; Paget's Disease of Breast; Paget's Disease of the Breast; Paget's disease of the nipple; Paget's disease of the nipple and areola
Parent terms: is a ductal carcinoma in situ; is a breast adenocarcinoma; is a breast carcinoma in situ
Evidence codes: IEA electronic annotation

Associated genes (1):
- Egfr (Epidermal growth factor receptor): implicated via orthology, IEA based on ERBB2 (Hsa)
